Curated Gene Ontology annotations of one organism
Evidence codes: ISS sequence or structural similarity

mitochondrial inner membrane (cellular component, GO:0005743)
- MT-CYB (Cytochrome b): located in, ISS

Organism: Chaetodipus pernix
